# ZNF490 (zinc finger protein 490)

Organism: Homo sapiens
Source: ChEA3 tissue library, heart
Content: genes co-expressed with the factor in samples of this tissue

Co-expressed genes (300):
TULP4, RP11-226E21.4, ZNF549, KIAA2012, MCPH1, GPATCH2L, ZNF805, KCNB1, ZNF829, STXBP4, ZNF273, KIF6, FAM227A, ZNF470, ZBTB35, EFCAB3, RP11-252A24.2, SSTR2, INO80D, RP11-308D16.2, ZNF778, METTL6, SIGLEC8, ZNF701, PRR4,
ZNF543, WRN, CECR7, PFN1P2, KRT18P31, RP11-153M7.3, ZNF674, DNAI4, KIF27, USP3, EDRF1, ACVR2A, MCM9, PHLPP2, AC156455.2, NCMAP, DFFB, GTF2IP7, RP11-9J18.1, MFAP3, MTERF1, SUZ12P1, RDH16, CDC14A, CREB1,
CCDC148, PUS7L, RP11-646I6.3, CA5B, MTO1, CCDC171, ZNF788P, MDM2, HSD17B2, ZNF442, ZNF773, SRGAP1, LINC01347, NOL10, DYNC1H1, ZNF546, HLA-L, RP11-47I22.4, ALG10, ANKFY1, TPH2, CSNK1G1, TANGO6, DTWD1, BCLAF3,
PHB1P12, SMAD1, SMIM31, ESR2, UBE2Q2P2, GUSBP9, CCDC150P1, NUGGC, ERCC6L2, ZNF154, ZRANB1, SLC13A4, ZNF28, LMNTD1, ZNF845, FANCC, CHST6, TAOK1, CATSPERB, ZNF462, TCTN2, STX17, ZNF552, PRICKLE2, LRRC37A15P,
ALOX12P2, ZNF460, SMG1P1, ZNF519, GANC, HYCC2, CEP152, OPRD1, RP11-153I24.5, USH2A, CAPS2, ZNF141, HEATR3, SPECC1L-ADORA2A, IFT38, ERCC8, ZNF876P, DYNAP, DET1, ZNF225, CCDC18, RRN3P1, AP000350.6, TMF1, LRRC37B,
NBPF1, USP6NL, IGFL4, PCDHB11, ZNF790, ZNF717, XYLB, GTF2IP12, RP11-1023L17.1, MYCBP2, DISC1, WDR89, POLK, KIF13B, CHST12, CTD-2666L21.2, ZNF573, SHQ1, BIRC6, ZNF595, ALG14, ZKSCAN7, AP000769.1, LL22NC03-80A10.6, SMG1P5,
ZNF268, GUSBP2, STON1-GTF2A1L, ADAM20, PIGB, RP3-449O17.1, ZNF625, SCART1, ZNF19, GOLGA8R, BRI3BP, ZNF718, ZNF780A, LRRC36, CFAP107, PARGP1, DIAPH2, CCR4, SYT16, NBPF12, SUGT1, NFATC3, RP3-472M2.2, TTC5, UBE2Q2P1,
SMG1P6, ZNF578, RAD52, PARG, RPSAP36, POLR1HASP, EPC1, DMXL2, DHX57, ZNF793, BMS1P1, DUOX1, ZFAT, EAF1, FAR2, ZNF774, PKD2L2, TTC21B, LINC00680, WDR17, HAUS2, ZSCAN20, SLC25A51, NAALADL2, CSPG4P11,
TMEM260, AC007040.11, SCIMP, ZNF548, CFAP92, LRRC8B, SLC19A4P, ZNF44, LRRC37A17P, SMIM8, FAM186A, SLC71A3P, SRGAP3, PPFIA1, DNAH3, STXBP5, ZNF529, SPATA17, ELOA, KAT6B, GBP6, RPL23AP32, IYD, SLC35F4, GEMIN6,
LRRC37A9P, TAF1A, ANKEF1, ZC3H12B, ZBTB8B, NSUN3, MED6, BTBD3, ABCC6, SIAH1, BPIFB1, LRRC37BP1, SLC68A1, DCP1A, RP11-453N18.1, GNB4, FAM47E, KCNJ13, ADAMTS7P4, UHRF2P1, DNAAF1, RCL1, DLEU1, ZNF101P2, ZNF518A,
ANKRD36C, RP11-98J23.2, ZNF322, CDYL2, AKR1B15, TPTE2P2, PRELID2, EFCAB5, NRP1, ITPRID1, RP11-18B3.2, JRK, SLC35A3, TAC4, HSPA14, ITPRIPL2, CFL1P1, OBI1, TPTEP1, LRRC58, ACTG1P10, RBM4B, BMS1, HMGN2P46, RP11-507M3.1,
ANKRD20A3P, HYDIN, RP11-568K15.1, CHMP1B2P, SLX4, CCDC200, ROCK1, ZNF283, ZNF708, RP11-1277A3.2, FAM13A, ZNF140, DUSP18, NRIP1, RP5-1021I20.4, RAB11FIP2, CENPN, IQANK1, NPAP1, CASP8AP2, CTD-2026D20.3, ZNF286B, ZNF761, CTTNBP2NL, MRLN
